(-)-Anatabine
Homo sapiens, Probes & Drugs

Targets (4):
- CHRNA7 (cholinergic receptor nicotinic alpha 7 subunit): cellular pActivity 4.16
- CHRNB2 (cholinergic receptor nicotinic beta 2 subunit): biochemical pActivity 6.6; cellular pActivity 5.58
- CYP2A6 (cytochrome P450 family 2 subfamily A member 6): biochemical pActivity 4.64
- CHRNA4 (cholinergic receptor nicotinic alpha 4 subunit): biochemical pActivity 6.6; cellular pActivity 5.58
